Organism: Homo sapiens
Source: Harmonizome dataset WikiPathways Pathways 2024
Set type: pathway
Association: protein-pathway associations from curated pathways
Measurement: association by literature curation

Genes (24):
- AGT (angiotensinogen)
- CALM1 (calmodulin 1)
- CAMK2D (calcium/calmodulin dependent protein kinase II delta)
- CTF1 (cardiotrophin 1)
- EDN1 (endothelin 1)
- FOS (Fos proto-oncogene, AP-1 transcription factor subunit)
- GATA4 (GATA binding protein 4)
- IL6ST (interleukin 6 cytokine family signal transducer)
- JUN (Jun proto-oncogene, AP-1 transcription factor subunit)
- LIFR (LIF receptor subunit alpha)
- MAP2K3 (mitogen-activated protein kinase kinase 3)
- MAPK1 (mitogen-activated protein kinase 1)
- MAPK11 (mitogen-activated protein kinase 11)
- MAPK14 (mitogen-activated protein kinase 14)
- MAPK8 (mitogen-activated protein kinase 8)
- MYEF2 (myelin expression factor 2)
- NFATC4 (nuclear factor of activated T cells 4)
- PPP3CA (protein phosphatase 3 catalytic subunit alpha)
- PPP3CB (protein phosphatase 3 catalytic subunit beta)
- PRKCB (protein kinase C beta)
- PRKCE (protein kinase C epsilon)
- RAC1 (Rac family small GTPase 1)
- RHOA (ras homolog family member A)
- STAT3 (signal transducer and activator of transcription 3)

Gene list: Physiological and pathological hypertrophy of the heart
Link: https://www.wikipathways.org/pathways/WP1528.html
